Organism: Homo sapiens
Source: BloodGen3 blood transcription modules
Method: co-expression across 16 blood transcriptome conditions

Genes (20):
- SLC7A6OS (solute carrier family 7 member 6 opposite strand)
- SCAMP2 (secretory carrier membrane protein 2)
- MDP1 (magnesium dependent phosphatase 1)
- UPF3B (UPF3B regulator of nonsense mediated mRNA decay)
- CBFA2T2 (CBFA2/RUNX1 partner transcriptional co-repressor 2)
- STAG1 (STAG1 cohesin complex component)
- TP53BP2 (tumor protein p53 binding protein 2)
- FERRY3 (FERRY endosomal RAB5 effector complex subunit 3)
- BUD13 (BUD13 spliceosome associated protein)
- MYO9A (myosin IXA)
- ZUP1 (zinc finger containing ubiquitin peptidase 1)
- CNOT9 (CCR4-NOT transcription complex subunit 9)
- BRCC3 (BRCA1/BRCA2-containing complex subunit 3)
- LRRC42 (leucine rich repeat containing 42)
- CTPS2 (CTP synthase 2)
- CAPN2 (calpain 2)
- GOLGA1 (golgin A1)
- PDSS1 (decaprenyl diphosphate synthase subunit 1)
- PAK1IP1 (PAK1 interacting protein 1)
- IFNA8 (interferon alpha 8)

Module: M15.80
Module aggregate: A6
